# positive regulation of chlorophyll biosynthetic process

Organism: Arabidopsis thaliana
Source: Gene Ontology annotations
Aspect: biological process
Evidence codes: IGI genetic interaction; IMP mutant phenotype

Any process that activates or increases the frequency, rate or extent of chlorophyll biosynthetic process.

Genes annotated directly (11):
- AT3G55240 (Plant protein 1589 of unknown function): involved in, IGI with AT1G10657, AT3G28990, AT3G55240, AT5G02580 PMID:38051979
- AT5G02580 (argininosuccinate lyase): involved in, IGI with AT1G10657, AT3G28990, AT3G55240, AT5G02580 PMID:38051979
- GNC (GATA type zinc finger transcription factor family protein): involved in, IMP PMID:18417639; IMP PMID:22102866
- UPM1 (urophorphyrin methylase 1): involved in, IMP PMID:29472934
- CGA1 (cytokinin-responsive gata factor 1): involved in, IMP PMID:18417639; IMP PMID:21453984; IMP PMID:22102866
- AT1G10657 (uncharacterized protein): involved in, IGI with AT1G10657, AT3G28990, AT3G55240, AT5G02580 PMID:38051979
- ACDO1 (Protein kinase superfamily protein): involved in, IMP PMID:25882344
- AT3G28990 (Plant protein 1589 of unknown function): involved in, IGI with AT1G10657, AT3G28990, AT3G55240, AT5G02580 PMID:38051979
- LIL3:2 (Chlorophyll A-B binding family protein): acts upstream of or within, IGI with LIL3:1 PMID:20823244
- LIL3:1 (Chlorophyll A-B binding family protein): acts upstream of or within, IGI with LIL3:2 PMID:20823244
- BPG2 (P-loop containing nucleoside triphosphate hydrolases superfamily protein): involved in, IMP PMID:19919572; IMP PMID:22526496

Identifier: GO:1902326
Synonyms: positive regulation of chlorophyll anabolism; positive regulation of chlorophyll biosynthesis; positive regulation of chlorophyll formation; positive regulation of chlorophyll synthesis; up regulation of chlorophyll anabolism; up regulation of chlorophyll biosynthesis
Parent terms: is a regulation of chlorophyll biosynthetic process; is a positive regulation of tetrapyrrole biosynthetic process
Regulates: positively regulates chlorophyll biosynthetic process
